Mouse Motor Cortex-cluster-Pvalb+ Gpr149+ GABAergic Neuron
Mus musculus, Enrichr library Azimuth 2023

Set type: marker genes of a cell type
Resource: https://azimuth.hubmapconsortium.org/

Genes (9):
Zfpm2, Irag1, Sox5, Fzd6, Gpr149, Erbb4, Il1rapl2, Pvalb, Dscam
